Organism: Homo sapiens
Source: Enrichr library Jensen COMPARTMENTS
Set type: proteins located in a subcellular compartment
Resource: http://compartments.jensenlab.org/

Genes (9):
DDR1 NTRK1 NTSR1 PAX4 PPP1R8 SLC7A3 VDAC1 WNK1 XK

Set: Potassium ion-transporting ATPase complex
